microRNA set: membrane lipid metabolic process (GO:0006643)
Species: Homo sapiens
Database: miEAA, GO Annotations indirect mature

microRNAs (22):
- hsa-miR-5001-3p
- hsa-miR-6829-3p
- hsa-miR-6777-3p
- hsa-miR-6836-3p
- hsa-miR-6791-3p
- hsa-miR-498-5p
- hsa-miR-5698
- hsa-miR-3145-5p
- hsa-miR-6738-3p
- hsa-miR-4722-3p
- hsa-miR-6747-3p
- hsa-miR-483-3p
- hsa-miR-4279
- hsa-miR-6499-3p
- hsa-miR-4727-5p
- hsa-miR-525-5p
- hsa-miR-520a-5p
- hsa-miR-6727-3p
- hsa-miR-1976
- hsa-miR-6778-3p
- hsa-miR-3680-5p
- hsa-miR-143-5p
